disorder of sexual development
Homo sapiens, Alliance of Genome Resources disease annotations

A gonadal disease that is characterized by atypical development of chromosomal, gonadal, or anatomic sex.

Identifier: DOID:1923
Synonyms: ambiguous genitalia; disorder of sexual differentiation; Disorders of Sex Development; disorders of sexual development; genital ambiguities; Genital Ambiguity
Parent terms: is a gonadal disease; is a Urogenital Abnormalities
Child terms with annotated genes: Mullerian aplasia and hyperandrogenism (1); methemoglobinemia and ambiguous genitalia (1); cryptorchidism (25); hyperandrogenism (6); gynecomastia (7); gonadal dysgenesis (45); pseudohermaphroditism (7); androgen insensitivity syndrome (3); Adrenogenital Syndrome (18); Sex Chromosome Disorders of Sex Development (3); 46, XY Disorders of Sex Development (34); 46, XX Disorders of Sex Development (22); Ovotesticular Disorders of Sex Development (1)
Evidence codes: IAGP association of genotype and phenotype; IEA electronic annotation

Associated genes (3):
- AMH (anti-Mullerian hormone): implicated, IAGP PMID:1483695
- CYP19A1 (cytochrome P450 family 19 subfamily A member 1): implicated via orthology, IEA based on cyp19a1a (Dre)
- HSD17B3 (hydroxysteroid 17-beta dehydrogenase 3): implicated, IAGP PMID:8075637

Further genes annotated to more specific terms (101):
MAP3K1, PSMC3IP, FAS, FKBP4, FGFR1, CASP3, CYB5A, WNT4, MCM9, ALPL, ALX4, REN, IGF1, AKR1C4, ESR1, HSD3B2, PROK2, NR5A1, POMC, DHH, CBX2, NGF, LHCGR, HARS1, PROKR2,
ALPG, HSD17B4, KDM5A, TWNK, CLPP, CYP17A1, SOX9, HSD11B1, LMNA, NSMF, CYP11B1, TSPYL1, MRPS22, ESR2, STAR, DLC1, SPIDR, ADAMTS16, ERAL1, MSX1, KAT7, VDR, NR2F2, ZSWIM7, ANXA5,
HARS2, HHAT, IGFALS, ZFPM2, STARD13, BMP15, SYNE2, PAX6, ALPI, LARS2, GFER, HDAC8, IL6ST, AMHR2, FSHR, ALPP, DAP3, STS, ANOS1, POLE, H6PD, HSD17B12, RXFP2, GATA4, HSF1,
HTRA2, CYP11A1, SOX10, DHX37, IGFBP3, SRY, PPARG, WT1, LAS1L, POR, HOXD13, CYP11B2, HROB, NUP107, COLEC11, NR0B1, IGF1R, HSDL1, AR, FANCL, INSL3, SOHLH1, AKR1C2, STARD8, CYP21A2,
WDR11
